Organism: Mus musculus
Source: Alliance of Genome Resources curated wild-type expression
Aspect: anatomical structure

Genes expressed here (5):
- Kdr (kinase insert domain protein receptor): (TS28, western) PMID:19841260
- Tjp1 (tight junction protein 1): (TS28, western) PMID:19841260
- Tnmd (tenomodulin): (TS28, RT-PCR) PMID:12714610
- Ctnnb1 (catenin beta 1): (TS28, western) PMID:19841260
- Ocln (occludin): (TS28, western) PMID:19841260

Further genes annotated to more specific terms (249):
Acta2 Acvrl1 Adamts9 Adamtsl4 Adgre5 Adipor2 Afdn Aldh1a2 Aldh1a3 Alk Amelx Atp6v0a4 Axl Bambi Bhlhe41 Bmp2 Bmp7 Bmpr2 Bsg C1qtnf5 Ca14 Cacna1c Capn7 Cdc42 Cdh1
Cdh2 Cdh3 Cdo1 Celsr2 Cep164 Cerk Cerkl Chd7 Chd8 Clu Cnn2 Col15a1 Col18a1 Col1a1 Col2a1 Col4a1 Col7a1 Col9a3 Cpa6 Crim1 Cst3 Ctnna1 Ctsd Cul5 Cxcl12
Cyp26a1 Cyp26b1 Cyp46a1 Daam1 Dab1 Dach1 Dapl1 Dcc Dct Dkk1 Dlg1 Dnmt3a Dtna Efnb2 Emcn Ephb2 Esrra Etv1 Etv4 Etv5 Eya1 Ezr Fat1 Fat4 Fbn1
Fbn2 Fgfr2 Fn1 Fras1 Frem1 Frem2 Frem3 Fscn1 Fstl1 Fus Fzd1 Fzd2 Fzd4 Fzd8 Gabbr1 Galnt1 Gas1 Gba1 Gja1 Gja4 Gja5 Gjc1 Gns Gpnmb Gpr143
Gpr19 Gpsm2 Grik5 Gtf2ird1 H19 Hephl1 Hes3 Hmx1 Hs6st2 Hsp90aa1 Hsp90ab1 Hspa8 Hspd1 Hspg2 Igfbp5 Igfbp7 Il1rl1 Itgb5 Itln1 Kcnh5 Lamc1 Lamc2 Lamc3 Lats2 Lhx2
Lmbr1l Lrat Lypd1 Lypd3 Mapkapk2 Mcm6 Mdm2 Megf9 Mfsd2a Mirlet7d Mitf Mki67 Mkln1 Mlana mt-Atp6 mt-Co3 Mtmr2 Mtus1 Myh10 Myh9 Myo7a Myrf Necab2 Neo1 Nf2
Npnt Nr2c1 Numa1 Numb Oca2 Optn Ostf1 Otx1 Otx2 Palm Patj Pax6 Pcdh15 Pcna Pdgfa Pdgfb Pdgfra Pdgfrb Pecam1 Penk Pkd2 Plat Plxna1 Pmel Pomt1
Ppm1f Ppm1g Ppp2r1a Ppp2r1b Ppp2r2a Ppp2r2b Ppp2r5c Prdm16 Prkcz Prkd3 Prom1 Ptgds Rab11fip4 Rab38 Rac1 Rai14 Rapgef5 Rarb Rbp1 Rdh10 Rdh11 Rdh5 Reln Rgr Rgs4
Rgs5 Rho Rhoa Rlbp1 Rmdn3 Rpe65 Runx1 Rxra Scaper Scarb2 Sema5a Serpinh1 Sfrp1 Sgk1 Shroom2 Six3 Slc16a1 Slc19a1 Slc25a21 Slc38a3 Slc45a2 Slc4a10 Slc7a8 Slc9a6 Slit3
Smarcad1 Sod1 Sorcs3 Sox9 Stra6 Tcirg1 Tcn2 Tgfbi Tgfbr1 Thbs3 Timp3 Tlr7 Tmem98 Trpm1 Ttr Tubb3 Tyr Tyrp1 Usp9x Veph1 Wwtr1 Yap1 Zdhhc2 Zfp354c

Structure: optic choroid plus pigmented retinal epithelium
Identifier: EMAPA:38035
Parent terms: part of eye posterior segment
Child terms with annotated genes: pigmented retinal epithelium (223); optic choroid (54)
